# cycling of ran in nucleocytoplasmic transport

Organism: Homo sapiens
Source: Harmonizome dataset Biocarta Pathways
Set type: pathway
Association: protein-pathway associations from curated pathways
Measurement: association by literature curation

Genes (9):
RCC1 NUP214 NUP153 RANBP1 RANBP2 RAN NUP62 RANGAP1 NUP210

Link: http://cgap.nci.nih.gov/Pathways/BioCarta/h_ranPathway
